Organism: Saccharomyces cerevisiae S288C
Source: Gene Ontology annotations
Aspect: biological process
Evidence codes: IDA direct assay

Genes annotated directly (8):
- RAD51 (recombinase RAD51): involved in, IDA PMID:10506208
- RAD54 (DNA-dependent ATPase RAD54): involved in, IDA PMID:10506208
- RAD55 (putative DNA-dependent ATPase RAD55): involved in, IDA PMID:9159392
- RAD57 (putative DNA-dependent ATPase RAD57): involved in, IDA PMID:9159392
- RDH54 (DNA-dependent ATPase RDH54): involved in, IDA PMID:10970884
- RFA1 (replication factor A subunit protein RFA1): involved in, IDA PMID:12226081
- RFA2 (Rfa2p): involved in, IDA PMID:12226081
- RFA3 (Rfa3p): involved in, IDA PMID:12226081

GO term: heteroduplex formation
The formation of a stable duplex DNA that contains one strand from each of the two recombining DNA molecules.
Identifier: GO:0030491
Parent terms: is a DNA metabolic process
